Organism: Homo sapiens
Source: Enrichr library Rummagene signatures
Set type: gene sets mined from supplementary tables of open-access papers
Resource: https://rummagene.com/

Labelled up (714):
AACS ABAT ABHD4 ACAA1 ACAA2 ACER3 ACP4 ADAMDEC1 ADAMTS17 ADCY2 ADCYAP1R1 ADGRL1 ADSS1 AGPAT1 AIFM2 AJUBA AKAP7 ALDH3B2 AMOTL1 AMOTL2 ANGPT1 ANGPT4 ANKRA2 ANKRD53 APCDD1
APOD ARHGAP33 ARHGEF28 ARHGEF39 ARL14EPL ASF1B ASPM ATAD5 ATG14 ATG2A ATOSA ATP4A ATP6V1G1 ATP8A2 ATP9B AXDND1 B3GNT4 B4GALT7 BAIAP2L1 BCAR3 BCL7A BCLAF1 BCO1 BEST2 BEX4
BICD1 BMAL2 BOC BORA BRD8 BUB1 C1QTNF6 C2CD2 C5 CACNG1 CADM2 CALB1 CAMK2B CAMK2G CAPN8 CATSPERE CATSPERQ CBFA2T2 CBLC CBLN3 CBR3 CBX2 CCDC120 CCDC62 CCDC80
CCDC87 CCL8 CCNB1 CCNF CDH18 CDKL3 CDO1 CDR2 CECR2 CENPE CENPF CEP152 CERS3 CES1 CES1P1 CES5A CFAP161 CHAD CHAF1A CHAF1B CHPF2 CHST1 CIRSR CLCN4 CLDN11
CLSPN CMTR1 CMYA5 CNTNAP1 COL16A1 COL18A1 COL3A1 COL4A4 COL5A1 COL6A1 COL6A2 COL6A3 COL8A1 COL8A2 COQ8A CPXM1 CRABP2 CRACD CRAT CRIM1 CRY2 CRYM CTDSPL CTH CTIF
CTNNBIP1 CXCL12 CXCL14 CYBC1 CYBRD1 CYP26B1 CYP4B1 DAB2 DAPL1 DCLK3 DDIAS DGKB DHCR24 DHX38 DHX9 DIAPH3 DIRAS1 DLAT DLEC1 DLGAP3 DNAH17 DNAJC7 DOT1L DPP10 DPP9
DRD2 DRD3 DTL DTX1 DUSP10 DVL3 E2F8 EBF3 ECHDC2 ECHDC3 ECT2 EGFL6 EGFL8 EGFLAM EGLN1 ELANE ELOVL2 EMILIN3 EML6 EN1 ENGASE EPHX2 EPN1 ERICH6 ERMARD
ESPL1 ETFDH ETV4 EVC EVL EWSR1 F2RL2 FAM114A1 FAM124B FAM168B FAM20A FAM240A FAM76B FAT2 FBLN7 FBRSL1 FBXL4 FBXL6 FBXO21 FDFT1 FGFR2 FHIP2B FIGN FITM2 FKBP8
FNDC1 FOXA3 FOXF2 FOXM1 FOXP2 FRZB FSCN1 FUBP3 FZD10 G6PD GABRE GAREM1 GARNL3 GAS2L2 GASK1B GDF10 GFI1B GFRA2 GGH GHRHR GLIPR1 GLP2R GNAO1 GNB4 GOLGA5
GPAT4 GPIHBP1 GPM6B GPR19 GREB1L GRIA3 GRIN2C GRINA GSAP GSN GSR GTF2F2 GUSB H1-0 H1-2 H1-4 H2AC20 HAP1 HAPLN3 HAUS5 HAUS7 HCAR1 HIC2 HJURP HMCES
HMG20B HMGB2 HMGCLL1 HNRNPLL HOXA7 HOXD10 HOXD11 HOXD8 HPSE HPSE2 IBSP IDH3G IFFO1 IFT38 IGFBP5 IGFBPL1 IKZF1 IL34 INCENP INHBA INPP5K IRF8 IRX1 IRX2 IRX3
IRX5 IYD JAM3 JCAD KAZN KCNA1 KCNC1 KCNJ3 KCNK12 KCNK2 KCNMA1 KCNS3 KDM3A KDM4B KERA KIAA1328 KIAA2013 KIF11 KIF14 KIF18B KIF20A KIF2C KIFC1 KLF10 KLF11
KLHL10 KLHL40 KNTC1 KRT24 LAMTOR1 LAYN LCN10 LGALS2 LGI4 LHX2 LMF2 LMNTD1 LMX1B LPIN3 LRFN4 LRGUK LRIG3 LRP8 LRRC8B LSP1 LSS LTO1 LZTS3 MAD2L2 MAGEL2
MAL2 MAML2 MAN2C1 MAP1A MAP4K3 MAP7 MAPKAPK5 MAPRE3 MARCHF4 MARCHF5 MARCHF8 MASP1 MASTL MCM3 MCM5 MCOLN1 MDH1 MEF2A MELK METTL17 MFAP3L MGAM MGST3 MICU3 MKNK1
MLC1 MLIP MME MMS22L MNT MORN1 MORN3 MPZ MPZL2 MSS51 MST1R MSX2 MT-CYB MT-ND1 MT-ND2 MT-ND3 MT-ND6 MTARC2 MTMR1 MTMR10 MTSS2 MUL1 MYBL2 MYL3 MYLIP
MYO1F MYO7B MYOC NAP1L5 NAPA NAV3 NCAM2 NCAPD2 NCAPG NCCRP1 NCKAP5L NCOR2 NDC80 NEDD4L NEDD9 NEGR1 NEK10 NEK2 NEK3 NFATC1 NFIX NID1 NID2 NIPAL2 NKAIN2
NKX3-2 NPDC1 NPRL3 NQO1 NR1D1 NRAP NRDE2 NT5C3B ODAD2 OPRL1 OR52W1 OSGIN2 P2RX6 P2RY14 P4HA3 PAPLN PARP12 PC PCLAF PCOLCE PDE4B PDE6A PDGFRB PEBP4 PENK
PEX5L PFKFB1 PGAM2 PGD PHF7 PHGDH PHKG1 PHKG2 PHRF1 PHYKPL PID1 PIGO PIGV PIK3CD PIK3IP1 PIM3 PISD PITHD1 PIWIL2 PKIA PLAA PLBD2 PLD4 PLEKHF1 PLEKHH2
PLK1 PLPP7 PLSCR3 PMAIP1 PMS2 PNPLA3 PNRC1 POLQ POSTN POU3F3 PPAT PPT2 PRDM7 PRDM9 PRL PRR11 PRR12 PRRX1 PRRX2 PRSS27 PRTN3 PRXL2C PSAT1 PSMC1 PTCH1
PTGFR PTGFRN PWWP3A PYGB RAB28 RAB40A RAB40AL RAB40B RAD51AP1 RAP2B RASD2 RASGEF1A RASSF10 RBM22 RBM25 RBM3 RCAN2 REC8 RECQL5 REEP1 REM2 REXO2 RFC4 RFC5 RGS14
RGS16 RGS5 RGS7BP RIMKLA RIMS3 RINL RLBP1 RNASEH2B RND3 RNF128 RNF144A RNF144B RNF150 RNF207 RNF220 RNF26 RNF5 RNPEP RPA1 RPGRIP1 RPUSD1 RTTN RUSF1 RXFP2 RXFP4
RXRA RYR2 S100A4 S1PR3 SACK1D SCAND1 SCD SCEL SCGB1A1 SCN9A SEC14L5 SEC16B SELENOM SEPHS1 SERINC2 SERTAD4 SEZ6L SFRP4 SFSWAP SFXN1 SGK2 SGO1 SGO2 SH3RF1 SHCBP1
SHISA4 SIAH1 SIGLEC1 SIGLEC24P SIGLECL1 SIX1 SIX2 SLC10A4 SLC15A1 SLC16A1 SLC16A2 SLC16A6 SLC17A5 SLC25A13 SLC25A16 SLC25A45 SLC26A9 SLC29A1 SLC2A5 SLC2A7 SLC35A4 SLC36A1 SLC36A3 SLC36A4 SLC3A2
SLC48A1 SLC7A4 SLCO2B1 SLCO3A1 SLCO6A1 SLITRK6 SLTM SMIM8 SMOC1 SMPDL3A SNRNP70 SNX29 SNX29P2 SNX33 SNX4 SOD1 SORCS3 SP5 SPATA2 SPATA21 SPI1 SPINK4 SPNS1 SPOCK1 SPTBN2
SRD5A2 SREBF1 SRMS SRRM1 SRRM4 SRSF11 SRXN1 SSR3 SSX2IP ST8SIA1 ST8SIA5 STAR STEAP4 STMN2 STOML1 STOX2 STRN4 STXBP2 SULF2 SULT2A1 SUV39H1 SV2B SYCP2 SYT13 TACSTD2
TAF1D TANGO2 TAS1R1 TBC1D20 TBXA2R TCF7 TENM1 TERF1 TGFB2 THBS4 TICRR TM2D2 TMEM176A TMEM181 TMEM182 TMEM232 TMEM255A TMEM79 TNMD TNNT3 TNS1 TNS4 TOM1L2 TOP2A TPRG1
TRAF3IP2 TRAIP TRIM66 TROAP TRPC5 TRUB1 TSKU TSNAX TSPYL2 TTC38 TTK TUBA8 TULP3 UBALD2 UBE2C UCP3 UHRF1 ULK1 UNC5A UNC5D UROC1 USP13 USP5 VAT1L VGLL3
VMAC VPS11 VPS37A VPS39 VSIG2 WASF3 WBP2 WDR11 WDR81 WFS1 WIPI1 WSCD1 YKT6 ZBP1 ZBTB47 ZC3H6 ZDHHC7 ZER1 ZIC1 ZIC4 ZMIZ2 ZNF205 ZNF219 ZNF326 ZNF358
ZNF362 ZNF365 ZNF395 ZNF408 ZNF462 ZNF618 ZNF628 ZNF652 ZNF672 ZNF687 ZNF711 ZNF740 ZP2 ZPLD1

Gene set: PMC9138157-peerj-10-13250-s007.xlsx-Up-regulated Genes In SAT-Up-regulated Genes In SAT
Study: PMC9138157
